Organism: Mus musculus
Source: miEAA, GO Annotations indirect mature

microRNAs (13):
mmu-miR-297b-5p, mmu-miR-466a-5p, mmu-miR-466p-5p, mmu-miR-297c-5p, mmu-miR-1198-5p, mmu-miR-466k, mmu-miR-1187, mmu-miR-511-3p, mmu-miR-466l-5p, mmu-miR-466i-5p, mmu-miR-466d-5p, mmu-miR-466e-5p, mmu-miR-297a-5p

microRNA set: propionate transmembrane transporter activity (GO:0015552)
